hypertrophic cardiomyopathy 10
Homo sapiens, Alliance of Genome Resources disease annotations

A familial hypertrophic cardiomyopathy that has material basis in mutation in the MYL2 gene.

Identifier: DOID:0110316
Synonyms: Cardiomyopathy, Hypertrophic, Mid-Left Ventricular Chamber Type, 2; CMH10; familial hypertrophic cardiomyopathy 10; FAMILIAL ISOLATED RESTRICTIVE CARDIOMYOPATHY
Parent terms: is a familial hypertrophic cardiomyopathy
Evidence codes: IAGP association of genotype and phenotype; IEA electronic annotation

Associated genes (5):
- MYL10 (myosin light chain 10): implicated via orthology, IEA based on Mlc2 (Dme)
- MYL11 (myosin light chain 11): implicated via orthology, IEA based on Mlc2 (Dme)
- MYL2 (myosin light chain 2): implicated, IAGP | implicated via orthology, IEA based on Mlc2 (Dme)
- MYL5 (myosin light chain 5): implicated via orthology, IEA based on Mlc2 (Dme)
- MYL7 (myosin light chain 7): implicated via orthology, IEA based on Mlc2 (Dme)
